Organism: Mus musculus
Source: Gene Ontology annotations
Aspect: biological process
Evidence codes: IBA biological aspect of ancestor; IEA electronic annotation; IMP mutant phenotype; ISO sequence orthology; NAS non-traceable author statement

Genes annotated directly (25):
- Abi1 (abl interactor 1): acts upstream of or within, IMP (results in development of megakaryocyte) PMID:17664349
- Ep300 (E1A binding protein p300): acts upstream of or within, IMP PMID:18684867
- Fli1 (Fli1 proto-oncogene, ETS transcription factor): acts upstream of or within, IMP PMID:16757682
- Flna (filamin, alpha): involved in, NAS PMID:23336709
- Gp1ba (glycoprotein 1b, alpha polypeptide): involved in, IMP PMID:18187573; NAS PMID:23336709
- Gp1bb (glycoprotein Ib, beta polypeptide): involved in, IMP PMID:18187573; NAS PMID:23336709
- Gp5 (glycoprotein 5 platelet): involved in, IMP PMID:18187573; NAS PMID:23336709
- Gp9 (glycoprotein 9 platelet): involved in, IMP PMID:18187573; NAS PMID:23336709
- Kit (Kit proto-oncogene receptor tyrosine kinase): involved in, IMP PMID:15067126
- Med1 (mediator complex subunit 1): involved in, IMP PMID:11724781
- Meis1 (Meis homeobox 1): acts upstream of or within, IMP PMID:20203303
- Mpig6b: acts upstream of or within, IMP PMID:23112346 | involved in, IBA
- Nbeal2 (neurobeachin-like 2): acts upstream of or within, IMP PMID:23861251; IMP PMID:25258341
- Pip4k2a (phosphatidylinositol-5-phosphate 4-kinase, type II, alpha): involved in, IMP PMID:16434494
- Ptpn11 (protein tyrosine phosphatase, non-receptor type 11): acts upstream of or within, IMP PMID:23509158 | involved in, IEA
- Ptpn6 (protein tyrosine phosphatase, non-receptor type 6): acts upstream of or within, IMP PMID:23509158 | involved in, IEA
- Rabgap1l (RAB GTPase activating protein 1-like): involved in, NAS PMID:10585558
- Sh2b3 (SH2B adaptor protein 3): involved in, IMP (part of cellular response to chemokine) PMID:15337790
- Srf (serum response factor): acts upstream of or within, IMP (occurs in spleen) PMID:20525922; IMP (occurs in bone marrow) PMID:20525922; IMP PMID:20709909
- Tal1 (T cell acute lymphocytic leukemia 1): acts upstream of or within, IMP PMID:16763211
- Thpo (thrombopoietin): involved in, IEA; ISO
- Vps33b (vacuolar protein sorting 33B): involved in, IMP PMID:25947942
- Wasf2 (WASP family, member 2): acts upstream of or within, IMP (results in development of megakaryocyte) PMID:17664349
- Zfp385a (zinc finger protein 385A): acts upstream of or within, IMP (results in development of megakaryocyte) PMID:11927637 | involved in, NAS PMID:10585558
- Zfpm1 (zinc finger protein, multitype 1): acts upstream of or within, IMP PMID:20010697

Shown not to apply (1):
- Tesc (tescalcin): involved in, IMP PMID:22285131

Complexes and other annotated entities (2):
- Glycoprotein Ib-IX-V complex: involved in, IMP PMID:18187573
- Glycoprotein Ib-IX-V-Filamin-A complex: involved in, NAS PMID:23336709

GO term: megakaryocyte development
The process whose specific outcome is the progression of a megakaryocyte cell over time, from its formation to the mature structure. Megakaryocyte development does not include the steps involved in committing a cell to a megakaryocyte fate. A megakaryocyte is a giant cell 50 to 100 micron in diameter, with a greatly lobulated nucleus, found in the bone marrow.
Identifier: GO:0035855
Synonyms: megakaryocyte cell development
Parent terms: is a myeloid cell development; part of megakaryocyte differentiation
